Organism: Homo sapiens
Source: miEAA, miRBase Pubmed precursor

microRNAs (40):
- hsa-mir-8052
- hsa-mir-8053
- hsa-mir-8054
- hsa-mir-8055
- hsa-mir-8056
- hsa-mir-8057
- hsa-mir-8058
- hsa-mir-8059
- hsa-mir-8060
- hsa-mir-8061
- hsa-mir-8062
- hsa-mir-8063
- hsa-mir-8064
- hsa-mir-8065
- hsa-mir-8066
- hsa-mir-8067
- hsa-mir-8068
- hsa-mir-8069-1
- hsa-mir-8069-2
- hsa-mir-8070
- hsa-mir-8071-1
- hsa-mir-8071-2
- hsa-mir-8072
- hsa-mir-8073
- hsa-mir-8074
- hsa-mir-8075
- hsa-mir-8076
- hsa-mir-8077
- hsa-mir-8078
- hsa-mir-8079
- hsa-mir-8080
- hsa-mir-8081
- hsa-mir-8082
- hsa-mir-8083
- hsa-mir-8084
- hsa-mir-8085
- hsa-mir-8086
- hsa-mir-8087
- hsa-mir-8088
- hsa-mir-8089

microRNA set: 23612084
